Organism: Homo sapiens
Source: GTRD 20.06 (part 2 of 5)
Method: at least one ChIP-seq meta-cluster of the factor in the promoter, -1000 to +100 bp from the transcription start site

Bound genes, continued:
ZNF14 SHLD3 TRAFD1 SUPT6H ENSG00000272896 MIPOL1 ZNF853 GOLGA7B-DT PIGL TMOD1 USP20 DUSP6 ENSG00000165121 ALKBH5 CHGA TSSK3 PTPN23-DT LDLRAD3 SLC51A ENSG00000262583 ERMP1 ROBO3 EEF1D CIT GPAA1
NUCKS1 PREX1 CFAP36 AL359915.1 MIR5188 MORC3 AC068672.1 EFCAB10 GRSF1 CFAP97P1 ORC4 HHATL MIR3913-1 FAM161B CACNA1A SRPRA SCAMP1-AS1 TIPE1 PDE5A NPM1 CSTF1 ADD3 CHMP4A POLR3D KCTD18
ZAR1L LMF2 NT5M CCNT1 GPR155 NRDE2 NFE2L1-DT ENSG00000223799 RPL15 SH3YL1 FOXQ1 SERINC1 NKD1 MED7 SVIL-AS1 GTF2E2 LAPTM4B RAD21L1 ZCCHC9 SLC4A2 MRPL47 GCGR ZNF43 PRMT5-DT ABITRAM
HDAC1 H3C12 ENSG00000232480 ACAT2 CENPC ITGA9-AS1 REPS1 DHDH OTULIN PLEKHA1 FKBP14 ACO2 PLCG1 TTPAL UBXN2B PLEC TNFSF12 CR1 AKR1B1 RPL23AP7 TSLIG1 DLG4 FAM32A AHCTF1 FIRRM
FYRD1 ATN1 ARMH1 RF02164 TRIB2 CNOT6 TSG101 KPNA2 MIR3143 ENSG00000262633 KPNB1-DT TBC1D9 AAAS PSD2-AS1 NDRG2 ENSG00000240790 ERMARD PKDCC GIMAP6 FAM124B ARL10 ENSG00000217950 ACLY POMGNT1 MGST3
SLC35F5 RMP64 STPG1 INTS2 SETD3 WASF2 NBPF11 SNRNP200 MCCC2 ESRP2 NCOA7 RSF1 ZNF252P-AS1 ZNF563 DOCK1 NUCB1 NDUFB3 G2E3-AS1 VPS29 ENSG00000260565 RN7SKP114 PIGH DMAP1 EMC9 ATPAF1
HSP90B1 BMPR2 BOLA3-DT AC067750.1 ZNF768 MMS22L RBM12 AC242426.2 AC105137.2 PLK3 QTRT1 ENSG00000276470 DUSP9 TCTN1 DNPEP NINJ1 RHOF JMJD4 ENSG00000279753 CCDC86 AC006238.1 PDE1B ENSG00000260404 SUSD5 ENSG00000238045
RNLS ENSG00000236153 ADGRE3 APAF1 PCNX4 FAM168B C4orf36 NUP50 SEH1L RIMOC1 ENSG00000247381 THAP12 FAM86B2 SPCS3 RPL21P122 CLUHP3 LPCAT3 MRPS30 DDX19A-DT EPS15L1 LINC00896 ENSG00000248884 ZNF669 RNF44 ENSG00000225442
LIN28B THAP3P1 PPIF FUCA1 VLDLR GOSR1 TTBK1 ENSG00000261645 AFG2A RPS18 POLL ERCC4 WWC2 TRIM45 GFOD3P NXT2 ZNF200 PLLP MOGS RNF145 TRIM74 PDRG1 ACAT1 ENSG00000250343 EXOC8
RPA2 SLC22A15 LUZP1 WSB1 SNORA3A NPPC TRAPPC10 MPHOSPH9 AC093484.2 ECD RBBP8 NOL8 PRKAA1 AC005288.1 ENSG00000142539 RSL24D1 KIAA1614 DLX2 ENSG00000238164 PTOV1 PIGF GPR199P RNF146 INTS13 POTEF
MALT1-AS1 JUND PLD5 NR4A1 ENSG00000278922 MRPS7 ENSG00000255121 AL034428.1 ENSG00000235010 DPM2 PTK6 PHC1 HSBP1 PPP4R3B-DT EIF3H NPIPB2 LDLRAP1 WASF3 ENSG00000272172 LOC124902453 SNHG10 LOC101927708 CEP97 KPNB1 CD2BP2
IPO9 SPATC1L SRR MAPKAPK3 BNIP3 PARP4 LPGAT1-AS1 MINDY2 KLHDC4 RNVU1-7 ACRBP SCARNA16 COQ9 P4HA2 AF129408.1 DBIL5P CFAP57 SIM2 TUBGCP4 BTG2 PABPC4 MRPS18B CYP20A1 PDLIM7 GPD2
ECHDC1 ID1 LINC01485 ENSG00000249240 EML5 CRTC3 XK PLPP3 PLXNA3 SLC2A14 PRDM4 RAB8A PPP1R12C DNASE1 ENSG00000181222 RNA5SP528 LRRC47 ERCC6L2 ZFP91 DOCK6 NADK ORC5 PARD6B MPDU1-AS1 NFX1
KPNA3 SIX5 IRF7 AC009309.1 GMCL1 MIR4733HG NPAS3 ENSG00000264431 RABL6 PSMB6 DRC2 FAM167A SNAP23 ZNF227 ZNF473 EPN1 ARHGEF2-AS2 ZNF791 PICALM DHPS EPHA7 TTC7A MIR6089 SYT4 RRN3
SNTB1 ENSG00000266950 RHCG RPS6KA1 TRMT6 LRSAM1 GNA15-DT SRPK2 AKAP1-DT TRDMT1 CFAP276 LRRC14 TSPAN33 ZFAND3-DT CLMN EIPR1 TMEM165 TOM1 ENSG00000271040 LEKR1 ZNF143-AS1 UBA3 CLASRP PNPLA3 ADAMTSL5
MAPRE2 ZNF426-DT BLTP1 IFT56 OSCAR AHR RDH14 PAK6-AS1 CDC7 CYB561D1 SGSM1 APLP1 TMEM126A TRMT9B MITF HEY2 LINC00640 REPIN1 CCDC144NL TRPC3 CBFB SEC23B EPM2A-DT UPP1 YME1L1
ENSG00000272259 SNORD15A AC254629.1 ENSG00000273345 AC132872.1 SYNM PACRG CIAO2B ENSG00000235944 TAF8 CEBPZOS KCNMB4 HMBOX1 RNF138 MRPL20 PDE8A TM6SF2 CDKN2A DISP3 ENSG00000279407 MRPL15 ZNF587B ZNF331 PIGN GUSBP1
RBIS RFX5-AS1 ERVK3-1 KRABD3 CENPV GNA12 PTPRD-DT ENSG00000231170 MTIF3 BLCAP ADCY6 ZNF235 ZNF490 PSMD1 CSNK2A2 LOC124905013 SERPINB5 TAFA4 SOX9 AC231533.1 SLC9A7P1 APPBP2 KIF1C ENSG00000237494 FZD2
MILIP ANKRD49 CPEB4 VPS53 SPMIP6 KCTD19 DCLRE1C DCAF8 AC025165.4 ENSG00000255508 USP29 ESPN NEDD8 LINC00467 AFG2B NR2F1-AS1 PRPSAP1 RPL22 AL133551.1 ENSG00000267278 NRIP1 ENSG00000232208 SETBP1 RANBP10 ENSG00000267002
ENSG00000226644 MLF2 PIGQ LYSMD3 ASCC3 AL354892.2 KDM4C TMEFF1 MCM9 GFRA2 SIAH1 HIPK3 ATP6V0A1 ENPP2 GTPBP8 NCK1 AC116021.1 C8G ZKSCAN2 MIR22HG MICOS10 AC233280.1 PARK7 NADSYN1 EMC3
AC239799.1 ENSG00000232104 HECTD3 SLC38A10 OPHN1 THAP3 NDC1 RTTN PPP3CC PEX26 SSTR5-AS1 PIKFYVE ZNF708 ZNF256 METAP2 SATB2-AS1 CCT8 ADIG FRY PPP1R35 CNOT2 AC005280.1 ANAPC10 C5orf15 ABCC10
SNX19 ETV4 DPY19L2P4 ACY3 NIPA2 TBCEL ENSG00000266575 LOC105369167 ENSG00000228265 FTL AASDHPPT CHKA SERPINE2 TMEM217 NUDT16 ENSG00000239911 ZNF512 PSMD14 DYNC1I2 ENSG00000224540 UBQLN1-AS1 ENSG00000272282 PSD NELFA TOMM40
TTC27 LOC107984851 PFKFB2 ENSG00000279601 SLX9 FCHO2 UBA1 ARHGAP21 CTNNBL1 PHF12 CHRNA4 BCKDK CDKAL1 SNHG7 OVGP1 SNAI3 ARID1B UPP2 ENSG00000268400 KCNQ1OT1 KDM6A PDE7A GORAB LARS1 ENSG00000259098
RALGAPA1P1 SGSH STK10 PROZ CTDSP2 LIN37 PHC2 LRIG2-DT RTKN GBX2-AS1 CFAP58 ZC3H4 AC008734.2 MTMR2 ANKRD13A PAFAH1B3 STARD8 WWTR1 FAF1 YWHAZ INPP1 RPL34-DT SMIM14 ENSG00000258620 AL138767.1
ENSG00000276210 AC010336.1 ZNF821 KCNC3 TMTC3 NUP160 POGZ C8orf44 FBXO48 EFCAB11 NGLY1 MRFAP1L1 USP4 SAXO5 SRFBP1 AC099541.1 PPP1R9A LOC729732 AC099786.3 BIRC5 AL663074.1 ENSG00000249666 CHCHD7 ARHGEF2 RESP18
TRIM50 RPL10P15 AP5S1 CNGA1 NME2 PSORS1C1 ZNF470-DT GTF2B STAG1 CAP1P2 MIER1 MARS1 AARSD1 ZNF717 FZD7 SMNDC1 CLP1 ITPR1 MAPK12 IFITM5 IARS1 ENSG00000217718 COX7A2L CLDN16 ELP5
ITIH4 SEC61G-DT VKORC1L1 C1QTNF6 BET1 C12orf57 KDM8 CRELD1 ABCF1 PAFAH1B1 ZNF852 ENSG00000178636 PSKH1 ENSG00000254027 OSBPL10 STT3A-AS1 NR1D2 POM121C PPM1B DDHD2 IRAK1 FNTB AGL BCL2L11 ORAI2
ARHGAP29 PPIL4 LINC-PINT HIRA ARFIP1 AC023509.3 RAD52 MMP2 DOC2B SEPTIN7P13 WDR5B-DT MIMT1 NCKAP1 ENSG00000278991 AC083900.1 PKD1P6 CDYL2 ZXDC ACADSB ENSG00000238290 UROD GLIS2-AS1 KIAA0319L CDADC1 ENSG00000204060
SNTB2 ALG8 MAZ PRANCR NCK2 GMFG OPA1 PMS1 AL138995.1 TPTE2-AS1 FER1L5 C2CD3 SEPTIN5 IKZF5 GDAP2 FAAP24 BBS7-DT TSEN34 NUP188 DENND1A SDCBP2-AS1 NRL NOG ZNF213-AS1 CA11
SNORD101 LOC124901355 ZNF76 CADPS2 TYW3 ENSG00000178882 ALS2 CASP10 DNAJC13 ATG10 DNAAF4 GALNT18 FCF1 KARS1 PPFIA3 POLG-DT GRM1 MAN1B1-DT AC005323.2 ENSG00000258658 CFAP53 MBOAT7 FOXL1 COMMD9 AL021878.2
ENSG00000239985 TET2 LINC01535 CASTOR3P TMEM169 TBC1D16 SLC25A51 ENSG00000249494 NSL1 NPEPPS LOC124904767 DNAH10 SNHG8 PIK3CB FPGT-TNNI3K ENSG00000257052 ZNF670 ZNF148 ENSG00000224916 CHMP2B TMEM106B VTA1 ENSG00000267261 GAMT CMTR1
TIMM17B ENSG00000260537 RAD51AP1 TRGV5P PLPPR2 PLEKHG3 JUN RHOBTB2 ONECUT1 ENSG00000064489 NECTIN1 CINP GGACT CASP8 SPN KPNA7 BBS10 SRGAP1 AACS TNPO2 AC073050.1 CDR2-DT ZNF432 DBP BCL2L2
TIMM8A COA3 BCL2L13 ALG1L9P SPG11 CALCOCO2 FGD4 AC068205.2 NES HSP90AA1 SPACA1 STK25 BTG3 MFSD8 AC246785.3 HAMP RIOK1 HGH1 PLXNB3 UBE2W COQ10B AC126755.3 TP53INP1 PDCD6 NDUFV2
AC245140.2 ZFYVE1 MIIP RHEB ZMYM4 ZBED5 HMG20B NREP ENSG00000233575 MLLT3 PLEKHG2 NOL4 UBE2Q2P13 PDCD5 NOXA1 TMEM168 FARSB TLE1 GNL2 NDUFAF8 SNORA24B SARS2 ENSG00000283528 HNF1A-AS1 TFE3
LOC105369147 AL161669.1 ENSG00000257830 ELOVL7 SNHG28 FLVCR2 ENSG00000271335 TXNRD2 LINC01970 ZBTB24 THAP6 ANGEL1 SLC13A3 PCNX3 ACVR1B QTRT2 HECW1 EPB41L4B OIP5-AS1 MLPH ENSG00000279879 PPA2 AXDND1 COMTD1 ID2
TBC1D10C AC100778.3 SKIC2 ENSG00000233008 ENSG00000251396 TNFRSF12A PITHD1 GAB1 ENSG00000270419 CDC40 DKKL1 HM13 GMEB1 RMI1 IL6 RNF34 JARID2-AS1 RTN4IP1 APBB2 STAMBP PRRT1 GRK3-AS1 DECR2 RPL9 KCNS2
ATG4B TUBB2B ENSG00000238287 PQBP1 HMG20A CERT1 HK2-DT ELMOD3 TBP DNMBP COA1 MTRF1L GPCPD1 ZNF140 CNTROB PAICS SEMA4B ASB1 RANBP1 NT5C3B BCAS2 CBX1 TMBIM1 SNRPD1 ST7-OT4
PXYLP1 AGGF1 FGF9 XNDC1N AC119427.1 AC067930.3 CFL1P1 MPST CCDC22 APOO PHKA2 ATF7IP C7orf57 LAMTOR2 ANO10 CBARP MELTF EXOC2 ZNF584 PCK2 YBX1 LINC00689 CCDC78 MLF1 MED4
ENSG00000229666 SLC35D4 ZNF175 NDUFV3 ENSG00000251151 MCRIP2 LINC01359 TPD52L2 AC128709.1 TSPAN3 ZNF518B OGDHL CEP89 TESC RXFP4 PTGFRN ADGB ENSG00000228015 LRIG3-DT NUS1 EXOC6B NSUN5 SUN1 GXYLT1 NPDC1
ENSG00000271099 PLSCR3 OSBPL8 MIPEP TGIF2-RAB5IF PRR14L MED25 ARMC3 LRRC1 BCL7C SESN3 SNORA26 ISM2 BCL9 KCTD8 WASL-DT ENSG00000258256 LINC01353 TRIP10 TCP11L2 MARCHF9 SLMAP SLFN5 BCAN-AS2 UGDH
ARHGEF3 FAM43A PIK3R4 ETV1 WBP1 BDH2 CTAGE13P RFC1 AGMAT ZNF547 HSF2BP ALKBH8 CNOT8 NDUFA2 SENP1 GLRB PRUNE2 OLA1 MYCL AC098934.4 ZNF8-DT ENSG00000239523 ZNF550 ENSG00000181741 KCNJ11
CSRNP3 ENSG00000196951 ENSG00000232504 TRIM25 AGPAT5 DBNL ENSG00000257433 RPPH1 GRK5 TBC1D15 ZNF608 PELI1 CUTA PROSER3 AP1S2 RHOH LIMS1 HOXC-AS1 EPG5 METTL14 PEX12 ZFAND2A-DT SLC29A1 SMAD7 XRCC5
MIR4713HG PYROXD1 ZNF692-DT HS6ST1 SYT8 TNKS LSR ZNF747 UBALD1 ERLN DMTN H4C12 NFIA-AS1 TCP11L1 ENSG00000196826 GTF2I NSUN5P1 ENSG00000266929 SAP30-DT NEMP1 ZMAT5 ENSG00000247324 NAB1 MIR3190 SYT7
DNAJC11 LZTS3 ALDH3A2 RFPL2 PIGG ATG7 POLDIP3 NAIF1 ENSG00000255730 LEF1-AS1 TOR1B ENSG00000221990 AC084018.1 YBX3 RPP38-DT PAK1IP1 ASB7 SNAP29 TET1 HSPA8 MCTP2 GJB1 RPS20P28 AC004908.2 PPP1R15B
NFKBIE ENSG00000268858 LINC01600 MSMP ZGRF1 MTHFD2L TBCK VIRMA NDUFB2 ECHDC2 RELA ZNF546 MIR4437 TGFBR3 GUSB NEK4 PSMD11 HELQ SPNS1 ENSG00000266904 LBX1 GABARAP MIR149 SERPINB1 CBX5
NOC4L YPEL3-DT AC124067.4 SEC22B ECSIT SSRP1 NUP50-DT C1orf56 SLC38A4-AS1 LLGL1 RUSC1 ZNF728 ASGR1 POFUT3 S100A11 TMEM208 HSD17B7 EEF1AKMT2 BPGM CFAP74 AC079447.1 E2F5 ZNF292 PI4KAP1 SLC2A9
ZNF283 TBC1D19 FAM86EP CAB39 GPR63 ENSG00000200084 PRKCI RAPGEF3 DPYSL3 ACTR6 UTP6 DDX18 COPZ2 HIP1 AC022784.6 WDR38 YAE1-DT PPP3CA AKAIN1 LOC124902727 NOL12 AEBP2 AFMID PPIP5K2 ARNT2
SMIM26 FAM199X TOMM20 RHBG ACP6 TTF2 LINC00112 RALGDS IGFBP1 GAK MLH1 ORC2 MPC1 KCNJ15 CALCOCO1 ILF3 ARHGAP40 ENSG00000258186 TOR2A PRELID1 MYBL1 THEM6 USE1 KIF20A MDN1
RAB33B ZNF766 DECR1 PIGP EFCAB13 ITGB3BP PCDH1 KIN KBTBD6-DT NARF-AS2 KCTD2 TEX2 PSMB4 FANCG ATP6V1E2 THUMPD2 ZNF511-PRAP1 TMUB2 TMEM44 AMN1 SUZ12 PKD1P3 BCORL1 TNS2 GET4
DLGAP4 AMER3 RPS5 SCNN1A ZNF674 RGS9BP LNC-LBCS RPL12 PERP POLR1C MGRN1 ZKSCAN8 AGBL3 ANKEF1 ZMYM5 YEATS2 SMARCA1 ZNF134 ADAR BRD3 PLCB4 NDUFAF6 FMR1NB STT3A MRPL12
PRH1-PRR4 LACTB2 ACTR1B FBXW2 PIGA BZW2 DYNLL2-DT PPP2R1B ENSG00000269307 TRPC7 ZNF282 PCGF3-AS1 TYK2 PI4KA DPM1 ZRANB3 C9orf72 ENDOD1 MIR5696 NTMT1 SNX24 PUS10 CXCL3 SIRT4 SORBS1
SLC7A5 TLR6 ANOS1 ENSG00000214189 EIF5B SOX6 TSNAX AP5Z1 TMEM50A RNASEH1-DT FOXN4 NEK11 YBEY RHOC AC139493.2 MIR4531 C5AR2 HIGD1A LYSMD1 CARMIL3 ENSG00000271697 JRKL MATCAP2 JMJD1C CKLF-CMTM1
ZNF417 PIGV PI16 AC008403.3 XPO1 SDAD1P1 GFER RASA1 CDC25B SLC23A2 AC010907.2 ORMDL1 MVK AL360012.1 CDHR2 SLC37A3 MTSS2 ATAD2B UBC KITLG GMPPB LIPA SLC26A11 ENSG00000230555 CRACR2B
MTMR14 CCZ1P1 ENSG00000237945 PRICKLE1 NIFK TMEM94 AC008763.1 NCOR1 AC073314.1 ANO9 AL391834.2 PRNP TTC19 PAX5 BMAL1 MRPS11 AKAP17A TMEM231 HNRNPC LOC101929270 SMCHD1 USH1G KIF16B ZNF195 YJU2B
CHADL CPD OGFR ENSG00000264575 ZNF414 TRIM16L PRPF39-DT SP5 PRICKLE2 P4HA1 APH1B RAD9A DMRT2 RASSF3-AS1 KLB DNAL1 CFAP210 ENSG00000277072 ANKFY1 PSMG1 POU2F2 FUT6 SYT15 ZBTB46 WWP2
H1-0 XIAP DCAF11 PDE9A TEX22 LIG4 DAD1 STIM2-AS1 ARID2 ZNF74 RNVU1-28 TKTL2 AL731577.2 ADAM10 PSME3IP1 RBM15B AQP7 NICOL1 AC010997.3 NSA2 ARID4B RWDD1 IGF2BP2 PIPOX LINC01586
PMS2P3 H3C13 CIAO3 ENSG00000272663 ZBTB38 ITGA6 TSPAN9 ASXL1 ENSG00000226536 TSC22D1 AC005224.1 MKRN3 DDI2 ENSG00000228616 MYCBP2 TRGV1 SMG7 ENSG00000225098 ENSG00000170919 AC245052.1 FLNA AC026691.1 OXSR1 PFKM PRSS22
RAG1 PAN2 LATS1 SCAMP1 ANK1 FGF21 CPSF2 RPL21P107 REXO5 HAPLN1 SLC25A12 SERPINH1 MIR148B ESYT1 SORBS2 SLC35B2 PHRF1 IL1R1-AS1 MMADHC THTPA TPRN CFAP52 HERC4 CREBBP LRRC37B
ENSG00000245281 WRNIP1 ZG16B KIAA1958 DNAJB1 RN7SL832P MARCHF8 ENSG00000214439 SFR1 ENSG00000260669 ASPH ENSG00000204055 ECEL1 PINX1 NCOA4 ENSG00000178146 SMIM10L1 DLX4 SLC7A6 ENSG00000251682 NFU1 GIPR WASHC2A SQOR ZBTB7A
CTNND2 RASGEF1C ATP7A PLXDC1 NUP35 NHERF2 OTUD7B ZNF695 ARSK PARD3 MRPS31P5 SAP130 TUBGCP3 LINC03011 BLVRB DCDC2 CHLSN COPG1 FGD1 MFSD11 CARF AL121906.1 ATP13A4 HADHA COPZ1
PRKCSH ENSG00000246560 ATP6V1A AC135050.5 OGFOD3 CSKMT SH3GL1 XRCC4 ARHGEF11 MACROH2A1 NEURL3 HMGN2 AL033504.1 ZNF267 TTC16 ENSG00000215067 NXPH1 SUFU DDAH1 INTS15 DYRK3-AS1 GJC3 UNC13D ENSG00000250313 RBBP9
RASSF7 GSTCD MAST2 EIF3K FLJ33534 ENSG00000206145 CFLAR RASGEF1A BCRP2 CPAMD8 IGHV1-24 ENSG00000272721 PRKAG2 ZNF26 TPD52 GPS1 LRRC61 RNU6-323P AKAP13 SCRT1 TPR ENSG00000258285 AFG1L SPICE1 RWDD3
ACOT13 EXOSC5 RPS15AP1 GLUL EHBP1L1 Z93241.1 ABAT PUM3 AC093752.2 YTHDF3 AC139530.1 KMT2E DNMT1 MANBAL PRR13 ENSG00000255439 PMM1 UCK2 ERCC5 NSMCE1 ATAD3B TIGD4 DHRS1 ENSG00000105889 MMP20
NGFR H3C8 MAFTRR SLC35E3 KIF22 CACNB1 SNORD59A OXTR RRN3P3 TAMM41 OSBPL7 ANKRD40CL SNHG12 ATP5MF MED12 FAM219B MATN3 TRMT61B GOLPH3L HINT3 ENSG00000259424 EFCAB7 ENSG00000258674 KLF5 DNTTIP2
TRAPPC8 OAF ENSG00000280603 HLCS-AS1 MIR373 MIEF1 FNDC3A SLC22A17 ENSG00000245958 NT5C3A SMC2 NAA40 B9D1 KLF11 AP001062.2 VSIG10 ENSG00000260103 JAK3 NDUFV1-DT MAPT DDIT3 CFAP61 AC021016.3 TESPA1 EHBP1-AS1
ENSG00000267179 FAT1 DLGAP4-AS1 ENSG00000280987 POLR1B RNF130 ENSG00000269403 AL035420.3 SMARCAL1 CALM3 SAMD8 POC5 TINF2 PNPLA8 ENSG00000249359 FOSL1 EML4 KIF5C DNAJC10 MTA1-DT ENSG00000180385 RNF216P1 GLOD5 ENSG00000280331 VPS37D
GSTK1 SENP5 POLR2H C1orf220 LRGUK IL18R1 CALD1 DHX32 PXN SOD1 LYL1 FGFR3P6 YDJC LINC01606 WFS1 RFNG SLC9A3-OT1 DDX21 CENPX SIPA1 WSB2 MTRF1 RFK PDIA5 ODAD4
CIDECP1 CDKN1A RNASEH2C AL161785.3 SLC39A9 CDK5RAP3 STARD3NL RN7SL1 PASK AC011462.2 ENSG00000228791 TBX6 ZNF449 DYNLL2 ART5 PAQR4 VPS35L LOC124903670 AC009097.4 ADORA2A LTBR M1AP CTNS DCLRE1A RAD23A
CCDC30 MOB3C ENSG00000263096 TRMT1 HSPG2 GRPEL2 HNRNPH1 USP12 TRIOBP ENSG00000203761 SGSM2 TRIM59-IFT80 ESCO1 OPRK1 NXPE3 AFTPH HGFAC AC010913.1 PIMREG AL445645.1 MAPK14 POLE SLC60A1 E4F1 OGFOD1
LINC01779 ENSG00000272693 SMOC1 LIPE ENSG00000253919 CDK2AP1 PRXL2A CHMP2A IPO8 ATP6V0C AC079305.1 PTTG1 CCDC88B OSBPL3 DUSP5 MARS2 ENSG00000246334 LSAMP NDUFS8 ENSG00000228274 TBC1D24 ATP5PD SLC12A9-AS1 PDXDC2P C11orf21
XAB2 LEMD3 HDGF ILDR1 TMEM179 SLC29A3 TJAP1 SLC22A23 CANX DRC8 GLYCTK AVEN NCAPH2 KRIT1 CTDSPL FGFR2 AC136475.7 POLR1H CHEK2 CEP295 AGK RTEL1-TNFRSF6B BOLA2B USP25 AL358933.1
UBE2Q2P11 ITPRIPL2 ADAMTS19 MCTS2 FNBP1L GSS GORASP2 AC010761.2 RMI2 IFRD2 ARHGAP1 SAXO1 TMEM147-AS1 TTC39C-AS1 RITA1 RP2 INTS6 HMGCS1 PLEKHA8P1 MET NANOS1 H1-9P FAM91A1 GTF3C6 RB1-DT
TBC1D9B POU4F1 BRSK1 FAM169A MIR4470 DHX40 PLXND1 ZBTB45 ATAT1 PFAS IFT52 AC125494.1 PTMS PABIR2 FMNL1 PHYH ZEB2 FBXW11 ENSG00000225850 CHDH ELAC1 GPR19 ENSG00000236816 PLB1 ENSG00000273269
ENSG00000279886 EEF2 CD300LG APBB3 SPTSSA AL355497.2 LOC101926907 CYP1A1 MEGF6 ENSG00000233825 CEP85 CSNK1E CCDC15 SLC67A2 RAI14 SRSF1 DIP2C-AS1 ENDOG CCDC66 SNX29 QKI PPP1R3E LINC02614 MED12L WSCD2
UBA5 LINC02268 KLHL2 NFKBID ACY1 WDR44 MRAP2 ST6GAL1 MED16 AL161938.1 CHCHD1 RMND5B NDUFAF1 ALG14 NOTUM SIK2 C10orf53 KCNK5 MIR520G IBTK SLC31A1 APOA2 MIR648 TMEM181 CCT6A
GS1-24F4.2 ENSG00000279711 ILDR2 DDX56 ATP10A ZBED8L RACGAP1 ABCC3 DENND3-AS1 SLC39A14 FZD8 SNRNP35 RPP25L ENSG00000272205 NFIB DMPK TMEM220-AS1 CARNMT1 MINCR ALAS1 RNF168 PIP5K1B FKBPL LOC124904411 ENSG00000282840
BUD13-DT CFAP77 FKBP8 RNA5SP40 ENSG00000267287 LOC100128362 SLC7A2 ZNF778 CCSAP LUC7L3 MAGI2 TPD52L1 HIPK1-AS1 NSMCE4A ZNF818P FRS2 DNAJA2-DT SLC12A2-DT ARHGDIA ZFR2 GPT2 ZC3H7A MIR152 LINC00620 ENSG00000164616
ENSG00000218586 TSR2 ADH5 LOC124900217 RN7SL850P THOC6 MAGEF1 FCHSD2 WDR74 ZNF593 PSMC4 ENSG00000280194 TWSG1-DT ST6GALNAC2 MIR4479 RN7SL621P ZAP70 SNX27 GIT1 HSD11B1-AS1 ATG4A CNKSR3 PFN2 POLR2G VPS4A
AC009118.2 RNF213-AS1 UBL4A GORASP1 RAMAC ALDOC IL17RB ASB16 SLC5A11 CEP170B USP9X BMP8B DYM SWSAP1 AC104662.2 RAB11B H1-2 LRRC37A5P SYNGR4 RGS20 RNVU1-23 MRGPRG-AS1 SLC38A4 STX18-AS1 AC016405.2
PAQR3 ENSG00000163156 ZNF185 PHF19 ZNF83 TMEM121 DYNC2LI1 CTSC MAP7 TIPIN PMS2 GTF3C4 TMED9 PEX5 AC024651.2 ENSG00000272677 DIDO1 DHODH DR1 SCYL3 PSMG4 AL358472.4 TRIM41 RAD21 ENSG00000182814
CAPN7 ABCA10 ARL3 CASP2 TOB1-AS1 MRPL51 SNRNP40 MFAP3 PPP6C HCFC1 KIF26B RPAIN LOC127814295 FANK1 BFAR RNF139-DT ZBTB43 ZNF184 RNU6-7 ATPAF2 PSMC3IP FGL1 DUSP7 DMXL2 MCTP1
NOP53 ENSG00000261439 KLLN PRO1804 TXNRD1 PSCA H2BC12 NAT8 EIF2S2 CCDC146 LOC100996660 SH2D7 THBS3 ENSG00000275069 RXFP3 TM7SF3 HNRNPA3 LINC01366 ZKSCAN3 ENSG00000233720 ROMO1 AC002470.1 OTULIN-DT SAYSD1 FAM131B-AS2
MERTK RAB36 BOLA1 MVP MAGEB2 LOC100419741 TRIM3 STRBP AC026471.1 FAM111A-DT TCAIM IDNK C12orf76 RAP2C-AS1 C2CD5 ZCCHC10 TBK1 TNNI3 TAF1C SFSWAP ENSG00000230952 GLRX5 ENSG00000249819 ENSG00000243993 AK2
TCF12 MAHAC PITRM1 RAB21 ENSG00000283151 NFIA KIF21B PES1 UBR5 BRSK2 ELAPOR1 NR3C2 MYL11 KCTD15 ZNRF2 HYCC2 ZNF343 RBM19 ENSG00000225613 RNF6 NOMO1 KAT8 SUMO1 ENSG00000237846 CFAP20DC
ENSG00000269755 TNFRSF21 TBCCD1 POLG KMO DMTF1 CTDSPL2 TRAF1 SPTLC2 TMEM243 NDUFS5 SNX2 RMDN3 LIG1 KIF2C TNIP2 LINC00680 SRXN1 DKC1 GLIS2 TGFB1 RAB11FIP2 CCN1 SMAD4 NECAP2
IKBKE URAHP YJU2 TAF6 HERC1 EXOSC4 WDR7 URI1 CA5BP1 ZNF660 LYAR AC009133.2 CSRP1 ERCC1 AC006441.3 AC005786.2 PAXIP1-DT LINC02897 LOC101928881 PEA15 SERGEF PDE4A NKIRAS1 PLD6 TFAP4
LEF1 SLC22A8 ENSG00000279268 ENSG00000267334 LAPTM4A CSRNP1 AKT1 TAF1B C17orf100 LINC02256 SMOX ENSG00000279397 ENSG00000228293 AL158151.3 ADARB2 POLR1HASP PPAN-P2RY11 CEP95 ERFE AL357033.3 MXD3 LINC01511 CD37 MAFB KCNT1
ENSG00000254966 NDST3 PRPF3 TMEM141 NEK5 TMED7-TICAM2 TMEM250 WTAP RN7SL521P ENSG00000228002 DNAJB6 USP24 SPRY4 SRGAP2 ANKRD1 MRPL27 BCL11A MED31 SNORD58B ATP6V1B2 ENSG00000224988 RN7SKP175 NOP2 TBX18 ENSG00000225880
CHD7 JAG1 LINC03065 ZNF135 KCTD17 IER5 HNRNPH3 MRPL2 TBX2 PSMB5 MBNL1 ZNF350 PAX9 CNOT9 ENSG00000235189 SRP19 NAT14 DCAF13 PSMB7 GARNL3 L3MBTL2 ARMC5 PRORSD1P BLTP3B LINC01152
ENSG00000251131 AC005304.1 CCN2 ZNF594 TP53I3 IKZF2 UTS2B ENSG00000251003 AP001432.1 POU2F1 SNHG20 FICD SNAPC5 MAD2L1BP SNHG26 RHOT1 SUGP2 SNX3 MRPL3 GPR17 LARP7 TAGAP-AS1 ENSG00000267570 AC118553.1 SYTL1
RNVU1-1 TESK1 EOLA2 LRP1 ZBED5-AS1 TTC17 SLC20A2 FPGS ITGA3 LARP4 CREG2 HHAT DNAJC5 CCDC159 FBXO7 PMP22 AC008686.1 TIGAR AC114730.1 CFAP65 POLR2L TRABD2B TOMM22 ENSG00000229273 ZFHX4
PTPN18 TDRD10 MXD4 BAZ1A SLC36A4 ABHD5 ENSG00000254553 PTP4A2 SAR1A TP53I13 LINC02722 COQ7-DT ATOSB ZNF614 ARRB1 C2orf68 CD53 ENSG00000257379 ATM TMEM14B-DT ENSG00000198948 CFAP46 ENSG00000246596 LCP1 SGTA
DNMT3B MYOM3 GCOM1 DCTN3 APBA3 UPF1 MIR7-3 TSC22D4 RNU6-433P RBM3 KLHL42 CAPN1-AS1 ZC3HAV1 FBXL7 HYCC1 CGGBP1 ACBD4 VPS33B-DT CCDC174 GGH HNRNPF ZNF436-AS1 ARL2 MYO19 PSMA6
MIR9-1HG ENSG00000230216 ETV3 NPM2 DESI2 HIVEP3 GSN ZFAND2B PTBP2 VEZF1 RRP7BP MAGI3 OSGEPL1-AS1 TBL1X HSD11B2 ENSG00000248587 AC007250.1 ATP5MC2 MIR3181 YWHAQ NKAIN3 ZDHHC2 CCDC77 UQCC1 ZNF212
H2BC17 NKIRAS2 ZNF607 UBE2H HACD2 CENPB WDR6 ENSG00000260000 PCLO MIR1915 AIDA AADACP1 RNF25 DNAJB9 ENSG00000237637 CMTM4 SYNJ2 GEMIN4 SLC27A1 ANLN LCOR PIAS4 KALRN AC010271.2 SLC36A1
ENSG00000234690 AC092119.3 PLCH1 CTNNA2 CAPN2 TBC1D2 ARHGAP9 LINC01664 C19orf73 GDPGP1 GNB1 GTF2IRD2B ACAD9 MBTD1 DERL1 TAF5L CYCS ZNF229 OBSCN-AS1 ACTN1-DT AP001972.4 DDX53 RASSF1 TXNIP FUT4
CARD8-AS1 SLC38A2 SLC10A7 EPHB6 NUDT2 MYL12A WAPL-DT PRKD1 MARCHF2 FOXD1 AL731661.1 ENSG00000228175 TVP23C SON DRC3 PRDX2 EDRF1 DCAF1 PNPO SESN2 AZI2 ENSG00000214265 NID1 PLAU AL353747.2
STAU1 GCNT1 CNTN2 FAM162A SANBR IRF2BP1 QSOX2 SMPD3 KLHDC2 TRNP1 PPP1R10 AC233992.3 PNPT1 WDR35 POLR2J3-UPK3BL2 FOXRED1 LRR1 ELOVL1 TMEM126B TARS2 GRIA2 IGDCC4 ELANE SPRYD3 AP001160.3
BAZ2B SLC6A20 ENSG00000260493 TTLL11 COX10-DT MYO15B AP001269.4 TMEM200B ENSG00000256206 ZNF570 SLEAR PDE6B RAB8B SART1 RPGRIP1 CAPZA2 HSPA4 FAUP4 C5orf22 E2F1 COG3 PRSS35 DNM1P46 AC243571.2 TRIP13
ACTR3B LOC105377261 YKT6 INVS ENSG00000257489 ENSG00000203709 ZFX-AS1 DNAJA1 MRPL24 NRP1 CCAR2 SUSD3 TAPT1 DCTPP1 ZFP2 CRNKL1 ZFYVE28 PSMC3 LTBP4 ALG1 ANKRD13C HNRNPA0 ARHGAP25 PLA2G12A LRRC57
ZCWPW1 ENSG00000274922 LRRC75B DNM2 IPO4 TRAPPC14 GDE1 HM13-AS1 G6PC3 ZNF232 DYNLL1 DHX38 EEF2KMT CDCA7 MPHOSPH8 NEURL2 AP000781.1 ENSG00000235285 PKIA EFTUD2 ZNF230-DT HCG20 DCHS2 PRKD2 LIMCH1
DICER1 HSPB9 TRAM2-AS1 L3HYPDH NDUFA3 SRCIN1 ENSG00000269761 R3HCC1L ENSG00000258691 TOX4 CROT SNW1 ZNF816 CASTOR2 CLDN1 ZDHHC16 PSMB1 ENSG00000229715 PATL1-DT AL139286.2 SLC49A4 SH2D4A FAM27C CEBPA-DT SMIM14-DT
KCNIP1-AS1 AANAT TMEM11 PIBF1 LRCH3 KCNK13 ZNF813 UBQLN1 ATF1 ZBTB33 AC026202.2 SPIN4 ARB2A OTUD6B CEACAM22P AL627171.1 ADK GRM2 GALNT7-DT MPND SERPINB8 NUB1 LMAN1L STAG3L4 LSM4
HS3ST2 TMEM120A STXBP3 DDX42 CD164 ZNF776 ECE1 SERPINI1 ANKRD11-AS2 EXOC5 FAM81A PRPF4 ANKRD20A1 FAM53B Z82244.2 MFGE8 CXCL12 LOC105379109 GALT AC092295.1 UBAC2 LYSET VCPKMT ISL1 CLTB
CD70 SPA17 EVI5L LRFN3 PNMT SERINC3 ZNF589 DHRS4L2 KDM5A TNNT1 XYLB PCED1A FABP3 TAPT1-AS1 MBIP AC025048.1 ENSG00000230570 DDX41 NDE1 B3GNT2 GCLC METTL13 NFATC4 SEC22A NCR3LG1
LOC124907725 XPR1 AL031848.1 ZNF581 CCNP IFT122 QSOX1 ALCAM TLCD3B UBE2V1P4 LINC01145 MINPP1 RBMX PLCD1 DDX10 CFAP119 UNC80 PIN1 TRIM16 CMTM3 WDR1 AP006287.2 KCTD5 MADD POP1
RPL31 AC073508.3 CXCL2 MON1A MCM4 TEX14 ENSG00000255054 ENSG00000227910 CHAF1B DPH6-DT PHPT1 DEF6 PDSS2 DEPDC1 C6orf89 ENSG00000254692 GPKOW CYP26B1 THAP10 ZNF180 EFNA4-EFNA3 CTBP1-DT ENSG00000224713 DPH7 FOXP1
DENND3 GNAI2 UBXN4 KIF6 PIN1-DT MRPL49 ISL1-DT ONECUT2 MTFR1 ZNF189 F2R TNS1 TRIP11 ENSG00000279742 ETFA GOLGB1 TIMM9 LOC101927702 ENSG00000256591 PIAS3 MAP3K8 RAB32 MYH9-DT SLC16A6 MIR548AW
SLFN13 RAG2 TSC22D2 SMARCAD1-DT ENSG00000261717 MAU2 UBP1 CALM2 ZBTB10 FBXL4 IL12B TRAIP RANBP2 MB21D2 RALA ENSG00000173366 DGLUCY TMEM201 ENSG00000263884 ZMAT3 ZNF174 RAB20 TTC12-DT APOM COX6C
ZNF771 ENSG00000272772 GOLIM4 PDGFC SLC25A16 ARID3A DNAJC19 SNX8 ZRANB2-DT KDM4B ENSG00000267360 ARSD SYVN1 NMNAT1 POR UFC1 MIA2 RPS24 MAP4K3-DT TWF1 CARD10 CHMP5 ZNF740 FMC1 CDC26
DENND1B ENSG00000111780 ITCH MYSM1 GPAT4 MZT1 AC079305.3 MIS18BP1 AL590787.1 ENSG00000242073 IER5L NIPAL1 NIFKP2 EML2 WWC2-AS2 RHOA CEP83-DT GPN1 MYZAP LTV1 MIA2-AS1 CCDC85A ANKRD13B CCSER2 FAUP3
ENSG00000255992 AC010761.5 PPM1K ENSG00000277502 AC097532.2 CELF1 LIAS NKAP DPF1 KBTBD4 AC020765.2 ZNF480 UBL7-DT FAHD2A PGLS HAUS5 LSM2 SLC47A1 SLC30A4 ZNF765 HNRNPLL NCAPH BMI1 RBP4 SENP7
CUTC MRPL45 ADIPOR1 HTT NACC1 SLC38A11 SNRPA1 ARF5 ENSG00000216906 TNPO3 TOX3 IL4I1 UBXN10 VAMP8 XPA ITGB5 GALE ALOXE3 DCTN6-DT G2E3 ENSG00000258017 AC121757.1 TTC33 MAPK11 NR4A2
ENSG00000273249 CRISPLD2 ITGB4 ABCG1 SGK1 NINJ2-AS1 DNAJC16 ENSG00000256982 ACP2 ENSG00000227959 RBM15-AS1 TMX3 ZNF428 ZNF528 SLC26A2 LLGL2 UBE3B DRC10 LINC02361 ENSG00000280367 AC134772.1 F12 ZFYVE19 USP30 PRKCD
ZNF318 FRG1HP UBR1 PML CAMK2G ZNF280B TBC1D8 MAPKBP1 GALNT4 TPP2 EGLN3 TTC23L PKHD1L1 MDM2 MCM8 ENSG00000268230 RPS27L EFNB1 CARMIL2P1 PTGER1 RNU6-2 CDK5 ENSG00000267282 CCDC12 ZNF609
ZNF572 CNTNAP5 YTHDF1 CMTM7 SLC33A1 LINC01426 SYT11 ECH1 ENSG00000225055 LINC00898 RNU11 WDR70 NUCB1-AS1 KCNN3 PPP1CC ACOT8 CMC4 IWS1 GOLGA8B BAD LOC102724323 AC084809.1 ASPSCR1 ENSG00000267375 PARD6G-AS1
PRIMPOL DGUOK RBP1 PRDX1 SNU13 IGFBP6 NBPF1 PGCKA1 LOC102723324 FKBP5 GPATCH11 RRP1 LOC105371062 TMEM167A LNCATV TRMU TCTA UBR7 ZNF248 RNA5SP60 ZFX SEC61A1 MTRR ZNF585B ENSG00000232063
MKRN1 AC004233.1 CHRAC1 ENSG00000277511 TBL1XR1 IFT22 OSBPL11 SPAST PCGF1 ZFHX2 ZNF790 ZNF25-DT CEACAM1 ENSG00000259943 NRXN1 MAPK8IP3 SAFB PITPNA AL512506.1 ZNF32 DHX57 TBX3 PGM5P3-AS1 LINC02724 ENSG00000228917
LYRM2 ENSG00000268173 DOK6 AHSG ULK4 ASH2L PDZD9 DUS1L CDKN3 MYO1B-AS1 ZNF627 IFTAP MDP1 ELOA DLG3 LDAH PRP4K DDX39A SLC27A3 DQX1 EAPP ENSG00000226557 ENSG00000260778 TRUB2 PRKRIP1

Factor: GABPB1 (GA binding protein transcription factor subunit beta 1)
